# short-term synaptic potentiation

Organism: Gallus gallus
Source: Gene Ontology annotations
Aspect: biological process
Evidence codes: IEA electronic annotation

The process by which synaptic transmission, induced by the arrival of a spike (action potential) at a synapse, acts to increase the amount of neurotransmitter released in response to the arrival of subsequent spikes. This effect is seen when a train of closely space spikes arrives at a synapse with a low initial release probability. It occurs in a timeframe of tens to hundreds of milliseconds.

Genes annotated directly (2):
- CHRD (chordin): involved in, IEA
- NOG (noggin): involved in, IEA

Identifier: GO:1990926
Synonyms: synaptic facilitation
Parent terms: is a regulation of synaptic plasticity
